# cervix carcinoma

Organism: Xenopus tropicalis
Source: Alliance of Genome Resources disease annotations
Evidence codes: IEA electronic annotation

A cervical cancer that is located in the cervix uteri or located in the cervical area and that has material basis in abnormally proliferating cells derives from epithelial cells.

Associated genes (17):
- mgmt (O-6-methylguanine-DNA methyltransferase): implicated via orthology, IEA based on MGMT (Hsa)
- cd9 (CD9 protein): marker via orthology, IEA based on CD9 (Hsa)
- ptgs1 (prostaglandin-endoperoxide synthase 1): marker via orthology, IEA based on PTGS1 (Hsa)
- bag1 (BAG cochaperone 1): marker via orthology, IEA based on BAG1 (Hsa)
- tk1 (thymidine kinase 1): marker via orthology, IEA based on TK1 (Hsa)
- ptk2 (protein tyrosine kinase 2): marker via orthology, IEA based on PTK2 (Hsa)
- apex1 (APEX nuclease (multifunctional DNA repair enzyme) 1): implicated via orthology, IEA based on APEX1 (Hsa)
- bak1 (BCL2 antagonist/killer 1): implicated via orthology, IEA based on BAK1 (Hsa)
- gstm1 (glutathione S-transferase mu 1): implicated via orthology, IEA based on GSTM1 (Hsa)
- efemp2 (EGF containing fibulin extracellular matrix protein 2): marker via orthology, IEA based on EFEMP2 (Hsa)
- fgfr3 (fibroblast growth factor receptor 3 (achondroplasia, thanatophoric dwarfism)): implicated via orthology, IEA based on FGFR3 (Hsa)
- LOC116406716 (transporter 2, ATP binding cassette subfamily B member): implicated via orthology, IEA based on TAP2 (Hsa)
- gstt1 (glutathione S-transferase theta 1): implicated via orthology, IEA based on GSTT1 (Hsa)
- tsg101 (tumor susceptibility 101): implicated via orthology, IEA based on TSG101 (Hsa)
- sparc (secreted protein, acidic, cysteine-rich (osteonectin)): implicated via orthology, IEA based on SPARC (Hsa)
- tap2 (transporter 2, ATP-binding cassette, sub-family B (MDR/TAP)): implicated via orthology, IEA based on TAP2 (Hsa)
- erap1 (endoplasmic reticulum aminopeptidase 1): implicated via orthology, IEA based on ERAP1 (Hsa)

Further genes annotated to more specific terms (20):
adar, bax, birc2, brip1, cd82, csf1r, fgf7, fos, fosl1, foxp3, LOC100494927, pdpn, smad3, stk11, tff3, timp2, tmbim6, tnfrsf4, tp53, tymp

Identifier: DOID:2893
Synonyms: carcinoma cervix uteri; carcinoma of cervix; carcinoma of the cervix uteri; cervical carcinoma
Parent terms: is a carcinoma; is a cervical cancer
Child terms with annotated genes: cervical adenocarcinoma (4); cervical squamous cell carcinoma (18)
